GO term: principal sensory nucleus of trigeminal nerve development
Species: Gallus gallus
Database: Gene Ontology annotations
Description: The process whose specific outcome is the progression of the pontine nucleus over time, from its formation to the mature structure.
Identifier: GO:0021740
Parent terms: is a trigeminal sensory nucleus development
Aspect: biological process
Evidence codes: IEA electronic annotation; ISS sequence or structural similarity

Genes annotated directly (1):
- NFIB (nuclear factor I B): involved in, IEA; ISS
